Compound: PD218453
Species: Homo sapiens
Database: Probes & Drugs

Targets (4):
- CA1 (carbonic anhydrase 1): biochemical pActivity 4.9
- CA12 (carbonic anhydrase 12): biochemical pActivity 7.12
- CA2 (carbonic anhydrase 2): biochemical pActivity 6.42
- CA9 (carbonic anhydrase 9): biochemical pActivity 6.94
